pharyngeal arch 3
Danio rerio, ZFIN single-gene phenotypes, by affected structure or process

Identifier: ZFA:0001606
Synonyms: branchial arch 1; gill arch 1; visceral arch 3
Parent terms: is a pharyngeal arch 3-7
Child terms with annotated genes: pharyngeal arch 3 skeleton (45); aortic arch 3 (4); lymphatic branchial arch 1 (1)
Aspect: zebrafish anatomy

Genes whose perturbation gives this phenotype (19):
- ugdh (UDP-glucose 6-dehydrogenase): (increased diameter) ugdh<m151/m151> ZDB-PUB-010912-9
- cygb1 (cytoglobin 1): (decreased amount) cygb1<sud20/sud20> (RW) ZDB-PUB-201229-21
- edar (ectodysplasin A receptor): (gill raker decreased amount) edar<zf3393/zf3393> ZDB-PUB-200711-7; (gill raker split) edar<zf3393/zf3393> ZDB-PUB-200711-7; (gill raker decreased amount) edar<zf3392/zf3392> ZDB-PUB-200711-7; 5 more
- hmgcrb (3-hydroxy-3-methylglutaryl-CoA reductase b): (decreased amount) hmgcrb<s617/s617> ZDB-PUB-160805-4; (decreased amount) hmgcrb<s617/+> ZDB-PUB-160805-4
- myf5 (myogenic factor 5): (has fewer parts of type chondroblast) AB + MO1-myf5 ZDB-PUB-130905-15; (has fewer parts of type chondroblast) AB + MO3-myf5 + MO4-tp53 ZDB-PUB-130905-15; (has fewer parts of type cranial neural crest) AB + MO1-myf5 ZDB-PUB-130905-15
- tbx1 (T-box transcription factor 1): (absent) tbx1<tu285/tu285>; fb7Tg ZDB-PUB-180802-10; (absent) tbx1<tu285/tu285> ZDB-PUB-180802-10
- nucleolin (nucleolin multifunctional protein): (decreased distribution) ncl<hi2078Tg/hi2078Tg> (AB/TU) ZDB-PUB-220629-7
- gdf3 (growth differentiation factor 3): (absent) gdf3<fb20a/fb20a> ZDB-PUB-180802-10
- phf8 (PHD finger protein 8): (deformed) WT + MO1-phf8 ZDB-PUB-100719-42
- prdm1a (PR domain containing 1a, with ZNF domain): (decreased object quality) AB + MO2-prdm1a ZDB-PUB-150327-6
- nkx2-5 (NK2 homeobox 5): (decreased distribution) WT + MO2-nkx2.5 ZDB-PUB-170122-1
- mib1 (MIB E3 ubiquitin protein ligase 1): (epithelium physical object quality) mib1<ta52b/ta52b> ZDB-PUB-110803-16
- dio3b (iodothyronine deiodinase 3b): (increased amount) WT + MO1-dio3b ZDB-PUB-121205-29
- foxi1 (forkhead box i1): (hypoplastic) foxi1<hi3747Tg> ZDB-PUB-030425-24
- chd7 (chromodomain helicase DNA binding protein 7): (decreased amount) chd7<ck004a/ck004a> ZDB-PUB-180122-2
- thraa (thyroid hormone receptor alpha a): (decreased amount) WT + MO2-thraa ZDB-PUB-121205-29
- edn1 (endothelin 1): (mesenchymal cell physical object quality) edn1<tf216b/tf216b> ZDB-PUB-000824-27; (ventral region physical object quality) edn1<tf216b/tf216b> ZDB-PUB-000824-27
- mafba (MAF bZIP transcription factor Ba): (cartilage element increased thickness) mafba<b337/b337> (AB) ZDB-PUB-980120-2; (cartilage element truncated) mafba<b337/b337> (AB) ZDB-PUB-980120-2
- dmrt2b (doublesex and mab-3 related transcription factor 2b): (neural crest decreased amount) ba2Tg; ioz15Tg + MO3-dmrt2b ZDB-PUB-181021-1

Further genes annotated to more specific terms (43):
- stat4 (signal transducer and activator of transcription 4)
- unm_ty17b
- dul
- gdf6a (growth differentiation factor 6a)
- pax1a (paired box 1a)
- kat6a (lysine acetyltransferase 6A)
- itga5 (integrin subunit alpha 5)
- lrp5 (low density lipoprotein receptor-related protein 5)
- unm_tn14
- hdac4 (histone deacetylase 4)
- pold1 (polymerase (DNA directed), delta 1, catalytic subunit)
- pknox1.2 (pbx/knotted 1 homeobox 1.2)
- unm_tq235b
- unm_tp230
- unm_tg239a
- kat2b (lysine acetyltransferase 2B)
- unm_ty5
- unm_ty7c
- pio
- unm_tm42d
- ser
- unm_tn20c
- pax1b (paired box 1b)
- unm_tg279
- tfap2a (transcription factor AP-2 alpha)
- trpm7 (transient receptor potential cation channel, subfamily M, member 7)
- tcf21 (transcription factor 21)
- unm_ty224
- furina (furin, paired basic amino acid cleaving enzyme a)
- unm_tc294a
- med14 (mediator complex subunit 14)
- unm_tm102e
- unm_tj229g
- unm_tm9d
- kat2a (lysine acetyltransferase 2A)
- unm_tp46
- unm_tm88e
- brpf1 (bromodomain and PHD finger containing, 1)
- acvr2aa (activin A receptor type 2Aa)
- unm_tt227c
- unm_th9
- unm_tw4
- rerea (arginine-glutamic acid dipeptide (RE) repeats a)
